# CGGBP1 (CGG triplet repeat binding protein 1)

Organism: Homo sapiens
Source: ChEA3 tissue library, muscle
Content: genes co-expressed with the factor in samples of this tissue

Co-expressed genes (300):
DESI2 UBTD2 ZBTB33 DEK GABPA EXOC5 RB1 FMR1 FAR1 ZRANB2 KLHL9 GOPC HSPA13 CNOT6 IMPACT TM9SF3 CNOT8 TRUB1 GMCL1 NUDT21 SMARCAD1 TMEM123 ELMOD2 LANCL1 FAM76B
CD164 PPP1R8 HNRNPK NEMP1 BBS10 CDC23 VAMP7 C6orf62 FAM199X C5orf24 CKAP2 LRRC40 USP1 SLC71A1 PDCD6IP ACBD3 AGPS GPR180 SPIN1 MANEA C5orf15 POT1 CMTR2 ACTR2 DCK
SRP9 NRAS FBXL3 ZNF300 PSIP1 MZT1 TM9SF2 NUCKS1 MTPN KCTD3 HMGN1 WDR48 STT3B SMARCE1 MOB1A PI4K2B MAP3K7 ASB7 CBX1 CREBZF CENPU SMAD5 DCAF17 SRSF11 RPS3A
WDR82 ARL6IP1 ZDHHC20 TCAF1 FAM8A1 TMED10 PABIR2 C4orf46 TIPRL VHL HMGN4 LBR DCLRE1B PIGK API5 XPO1 MORF4L2 TOMM20 TMPO TMBIM6 CCDC14 GALNT7 TIA1 ADSS2 GLO1
VANGL1 PTGES3 DCUN1D4 SUPT16H SUZ12 RAB6A SEPTIN2 CBFB ZNF24 ETAA1 HNRNPDL SEPTIN10 PCNP CCNG2 SIKE1 MORF4L1 RFC3 RAB5A FBXO5 SPIN4 CNN3 RBBP4 SLBP LZTFL1 INTS14
EIF3E FANCI DCLRE1A PHF6 RPS4X TMX1 SCYL2 PRRC1 ZNF146 POGLUT3 DHFR ARF6 SACM1L GTF2A1 TMED7 TMEM263 MIB1 CPNE3 RPL4 DCAF12 CDK2 ZBED10P NDFIP1 ENOPH1 MED1
PCNA NONO ZFP69 EIF2S3 HAUS6 CDC7 AKT3 ARL6IP6 PRKACB RAB14 AZIN1 HNRNPH1 C21orf91 SRSF3 HNRNPA1 CDK1 RPL5 MASTL TOPBP1 PAPOLA CAND1 EXO1 ARL6 MEAF6 TRAM1L1
TIMELESS LYSMD3 TOP2A CBX3 RAP2C GOLM1 METTL4 BORA XPOT LRRCC1 CCSAP HLTF MSH2 ZBTB41 ATG4C CCNE2 BBS7 SP3 DDX50 PGRMC1 UBLCP1 ZNF354A GPRASP2 C1GALT1 ABCE1
SRSF1 HNRNPH2 SEPTIN8 SCML2 TASOR IREB2 DPY19L1 NDFIP2 YME1L1 BIRC2 ADAR UBXN4 TCF19 NUS1P2 MBLAC2 ABHD13 NUS1 ZFP1 RAB11FIP2 ARFGAP3 TOM1L1 HS2ST1 EEF1G PMAIP1 PJA2
MOSPD1 DIMT1 DHX9 SMC4 GGH CDK19 SERINC1 HMGB1 DTL SLC71A2 RBBP8 NCAPG2 TCEA1 SF3B1 HP1BP3 COMMD2 HMGN2 RBM12 COPB1 ASNS ZNF711 PHGDH PDS5A CUL4B DEPDC1
PPP4R2 RAP2A TWF1 RNF138 MAPK1 DIS3 CMTM6 SCARB2 DDX5 YTHDF2 FAM168B ECT2 RPL36A SPIN3 NUP133 CCT8 WDHD1 RCC2 SS18 FAM3C UBE2Q2 KIF11 PRC1 TAF9B HDAC2
PYGL ALG6 BLM ADO RCN2 RUMY2 DSN1 DYNC1LI2 RFC5 ZWINT UBP1 GTF3C4 RBBP7 ZNF184 SNX4 BCLAF1 DLX4 UBA3 RYK AIDA GDI2 EPRS1 SLC39A6 MAGT1 LRRC58
